# protein stabilization

Organism: Aspergillus nidulans FGSC A4
Source: Gene Ontology annotations
Aspect: biological process
Evidence codes: IBA biological aspect of ancestor; IEA electronic annotation

Any process involved in maintaining the structure and integrity of a protein and preventing it from degradation or aggregation.

Genes annotated directly (2):
- ANIA_01780 (aminopeptidase): involved in, IEA
- hsp60 (chaperone ATPase hsp60): involved in, IEA

Genes annotated directly: involved in, IBA (4):
ANIA_01654, ANIA_02051, csnA, hsp90

Identifier: GO:0050821
Synonyms: positive regulation of protein stability; protein stabilisation
Parent terms: is a regulation of protein stability
